Curated gene-disease associations, DisGeNET
Organism: Homo sapiens

CONGENITAL CONTRACTURES OF THE LIMBS AND FACE, HYPOTONIA, AND DEVELOPMENTAL DELAY: NALCN
CONGENITAL DISORDER OF GLYCOSYLATION WITH DEFECTIVE FUCOSYLATION: FUT8
CONGENITAL DISORDER OF GLYCOSYLATION, TYPE IIj: COG4
CONGENITAL DISORDER OF GLYCOSYLATION, TYPE IIl: COG6
CONGENITAL DISORDER OF GLYCOSYLATION, TYPE IIn: SLC39A8
CONGENITAL DISORDER OF GLYCOSYLATION, TYPE IIo: CCDC115
CONGENITAL DISORDER OF GLYCOSYLATION, TYPE IIp: TMEM199
CONGENITAL DISORDER OF GLYCOSYLATION, TYPE IIq: COG2
CONGENITAL DISORDER OF GLYCOSYLATION, TYPE Iaa: NUS1
CONGENITAL DISORDER OF GLYCOSYLATION, TYPE Id: ALG3
CONGENITAL DISORDER OF GLYCOSYLATION, TYPE Ie: DPM1
CONGENITAL DISORDER OF GLYCOSYLATION, TYPE If: MPDU1
CONGENITAL DISORDER OF GLYCOSYLATION, TYPE Ii: ALG2
CONGENITAL DISORDER OF GLYCOSYLATION, TYPE Ip: ALG11
CONGENITAL DISORDER OF GLYCOSYLATION, TYPE Iu: DPM2
CONGENITAL HEART DEFECTS AND ECTODERMAL DYSPLASIA: PRKD1
CONGENITAL HEART DEFECTS AND SKELETAL MALFORMATIONS SYNDROME: ABL1
CONGENITAL HEART DEFECTS, DYSMORPHIC FACIAL FEATURES, AND INTELLECTUAL DEVELOPMENTAL DISORDER: CDK13
CONGENITAL HEART DEFECTS, MULTIPLE TYPES, 2: TAB2
CONGENITAL HEART DEFECTS, MULTIPLE TYPES, 4: NR2F2
CONGENITAL HEART DEFECTS, MULTIPLE TYPES, 5: GATA5
CONGENITAL HEART DEFECTS, MULTIPLE TYPES, 6: GDF1
CORNEA PLANA 2: KERA
CORNEAL DYSTROPHY AND PERCEPTIVE DEAFNESS: SLC4A11
CORNEAL DYSTROPHY, FUCHS ENDOTHELIAL, 3: TCF4
CORNEAL DYSTROPHY, FUCHS ENDOTHELIAL, 4: SLC4A11
CORNEAL DYSTROPHY, FUCHS ENDOTHELIAL, 6: ZEB1
CORNEAL DYSTROPHY, FUCHS ENDOTHELIAL, 8: AGBL1
CORNEAL DYSTROPHY, POSTERIOR POLYMORPHOUS, 2: COL8A2
CORNEAL DYSTROPHY, POSTERIOR POLYMORPHOUS, 3 (disorder): ZEB1
CORNEAL DYSTROPHY, POSTERIOR POLYMORPHOUS, 4: GRHL2
CORNEAL ENDOTHELIAL DYSTROPHY 1, AUTOSOMAL DOMINANT: OVOL2, VSX1
CORNEAL ENDOTHELIAL DYSTROPHY 2: SLC4A11
CORNELIA DE LANGE SYNDROME 4: RAD21
CORNELIA DE LANGE SYNDROME 5: HDAC8
CORONARY ARTERY DISEASE, AUTOSOMAL DOMINANT 2 (disorder): LRP6
CORONARY ARTERY DISEASE, AUTOSOMAL DOMINANT, 1: MEF2A
CORPUS CALLOSUM, AGENESIS OF, WITH FACIAL ANOMALIES AND CEREBELLAR ATAXIA: FRMD4A
CORPUS CALLOSUM, PARTIAL AGENESIS OF, X-LINKED: L1CAM
CORTICAL DYSPLASIA, COMPLEX, WITH OTHER BRAIN MALFORMATIONS 1: TUBB3
